Gene set: Eosinophilic esophagitis
Species: Homo sapiens
Database: Enrichr library Jensen DISEASES
Set type: genes associated with a disease
Resource: http://diseases.jensenlab.org/

Genes (12):
CCL24, RNASE2, CDH26, EPX, STAT6, EMSY, FLG, POSTN, PARP14, SIGLEC8, KRT78, CCR3
